LRR1
Homo sapiens, miEAA, miRTarBase mature

microRNAs (2):
- hsa-miR-423-3p
- hsa-miR-193b-3p
